Organism: Bos taurus
Source: Gene Ontology annotations
Aspect: biological process
Evidence codes: IEA electronic annotation

Genes annotated directly (2):
- SWAP70 (switching B cell complex subunit SWAP70): involved in, IEA
- WNK1 (WNK lysine deficient protein kinase 1): involved in, IEA

GO term: negative regulation of cell-cell adhesion mediated by integrin
Any process that stops, prevents, or reduces the frequency, rate, or extent of cell-cell adhesion mediated by integrin.
Identifier: GO:0033633
Synonyms: negative regulation of cell-cell adhesion mediated by integrin complex
Parent terms: is a negative regulation of cell-cell adhesion; is a negative regulation of cell adhesion mediated by integrin; is a regulation of cell-cell adhesion mediated by integrin
Regulates: negatively regulates cell-cell adhesion mediated by integrin
